Organism: Homo sapiens
Source: Harmonizome dataset TargetScan Predicted Nonconserved microRNA Targets
Set type: microRNA
Association: target gene-microRNA associations predicted using nonconserved miRNA seed sequences
Measurement: association by computational motif search

Genes (305):
SLITRK2, CADPS, ATP5MG, PFN2, JTB, CAPNS2, SERPINB2, PPP1R12B, LRRTM3, POSTN, SPINT2, GRM3, PABIR2, NCMAP, CD200R1, ZNF844, NTF3, EIF2AK3, H2BC11, ACAT1, DDHD2, TLL1, CX3CR1, MCRS1, SEMA5A,
PRKAG1, SLC10A7, EXPH5, UNC13B, ZNF48, PLIN2, CCR3, ISG20L2, EXOSC8, FBXO6, SWT1, ADAM28, ALDH16A1, TMTC1, ZNF732, SUV39H1, CPM, ARL17A, ARL17B, NANP, ZNF202, HILPDA, GBP4, DRC8, TRIP13,
MBNL1, GOLGA6L9, RPL15, ZNF75D, CRX, BLOC1S1, NADK2, MBD1, GPX5, ABLIM3, PAX7, COG5, ZNF182, GNG4, HSPB8, RDH12, BCAM, TPP1, OSER1, ZNF69, STRN3, ASTN1, CCT6B, FOSL1, AZI2,
HMGN4, NUPR1, ENO2, OSTC, GORASP2, MT1A, PPBP, MC2R, C19orf84, HOXA2, ZNF138, PADI3, RCBTB1, MDFIC, LINC01465, FMNL2, TCERG1, RBBP6, RNASEH2B, CRTC1, ZNF91, TCEANC, MARCHF7, CCDC8, TRAF5,
HACD3, ZNF479, MACO1, MSANTD2, ZNF117, FOXRED2, PRRC1, CSRNP2, EPHA4, TRIM34, ANKS4B, RTL4, TERF2, ATP11B, KLK3, ZNF253, TRIM6-TRIM34, ZNF506, BAG1, DAZAP2, PLIN1, PDE2A, PHC1, NAGPA, ZNF334,
EFCAB14, SENP5, TRPC5OS, LOC100506422, LBR, WARS2, NPL, CPNE1, LIPH, CDH1, CILP2, ZNF28, NEMP1, JAKMIP2, MCAM, ENTPD5, TMEM154, ZNF468, CD14, TM4SF20, AP3S1, LMAN2L, AIMP1, ZNF257, MKLN1,
PM20D2, ORAI2, TRA2A, ZNF90, CXCL8, GOLGA2, KITLG, GPR3, DCAF4L1, SERPINE2, OR51E1, TBC1D15, POGZ, LMF2, SORD, GRM7, SMURF2, FGL2, LACTB2, ANTXR1, FNBP1L, FAM163A, CCDC82, TRIM10, TMEM250,
KATNAL2, CTNNBIP1, TMEM243, STIL, CYSLTR2, SNRNP25, ZNF267, GCSAM, TAP2, FERRY3, FAXC, RFFL, RAG2, MKX, GRIN2D, C1QTNF7, ZC3H12B, AHCY, PPP3R2, EDIL3, ZNF208, CHMP1A, ARL11, ZNF440, RRAGD,
SEPTIN4, IFNA8, INMT, BAZ2A, PIWIL2, KLF15, PLA2R1, CTDSPL, POU4F1, PTGER3, GIN1, ATAT1, GTSE1, LIMD1, PABIR3, MT2A, TUBG2, ITGA10, DHCR24, GABRA2, LRIT2, NREP, STRIP2, MATN2, PDK1,
PKN2, MT1X, LPAR1, DUSP7, FRMD4A, MTFMT, SLC38A12, GNPTAB, IGLON5, GLIS3, PGAP3, DELE1, AARD, FTSJ1, PHOSPHO2-KLHL23, SLC35F2, CARMIL1, SH3BP5, SLC38A1, ARMS2, GNPDA1, ZC4H2, ATF5, TCEAL6, PTGR2,
ULK2, CD96, SETD2, SYNC, KLHL23, GUCD1, ZNF676, NIPAL3, MMP8, ATP13A3, PAN3, EPB42, CTNND2, BCL2L14, H2BW2, APCDD1L, ZNF526, CD8B, GALNT12, GEMIN5, SMLR1, USP45, AGXT2, ZNF544, IGF2,
IL1RAP, SETDB1, ZNF782, MED13, DCUN1D4, CNPPD1, ZNF33A, GUF1, DEPTOR, ADAM12, ZNF585A, LCE2A, PGCKA1, CFAP92, TAFA1, PLP2, FER1L6, FAH, NAA15, LRCH1, KIRREL3, CENPO, RIBC1, SLC6A2, OPRPN,
INKA2, MBTPS2, STXBP4, MTMR2, CHST15

Gene list: hsa-miR-296-3p
Link: http://www.targetscan.org/cgi-bin/targetscan/vert_70/targetscan.cgi?mirg=hsa-miR-296-3p
